peptidyl-lysine desuccinylation
Gallus gallus, Gene Ontology annotations

The removal of a succinyl group (CO-CH2-CH2-CO) from a succinylated lysine residue in a peptide or protein.

Identifier: GO:0036049
Parent terms: is a peptidyl-lysine modification; is a protein desuccinylation
Aspect: biological process
Evidence codes: ISS sequence or structural similarity

Genes annotated directly (1):
- SIRT5 (sirtuin 5): involved in, ISS
